hematopoietic stem cell migration
Xenopus laevis, Gene Ontology annotations

The orderly movement of a hematopoietic stem cell from one site to another. A hematopoietic stem cell is a cell from which all cells of the lymphoid and myeloid lineages develop, including blood cells and cells of the immune system.

Identifier: GO:0035701
Synonyms: hemopoietic stem cell migration
Parent terms: is a cell migration
Aspect: biological process
Evidence codes: IMP mutant phenotype

Genes annotated directly (1):
- rdd3.L (riddle 3 L homeolog): acts upstream of or within, IMP PMID:18693808
